microRNA set: mmu04914 Progesterone mediated oocyte maturation
Species: Mus musculus
Database: miEAA, miRWalk Pathways mature

microRNAs (36):
- mmu-let-7b-5p
- mmu-miR-101a-3p
- mmu-miR-103-3p
- mmu-miR-106b-5p
- mmu-miR-124-3p
- mmu-miR-126a-3p
- mmu-miR-133a-3p
- mmu-miR-136-5p
- mmu-miR-141-3p
- mmu-miR-142a-3p
- mmu-miR-149-5p
- mmu-miR-15a-5p
- mmu-miR-17-5p
- mmu-miR-181a-5p
- mmu-miR-19b-3p
- mmu-miR-1a-3p
- mmu-miR-200b-3p
- mmu-miR-200c-3p
- mmu-miR-20a-5p
- mmu-miR-223-3p
- mmu-miR-24-3p
- mmu-miR-26a-5p
- mmu-miR-297a-5p
- mmu-mir-29a
- mmu-miR-30e-5p
- mmu-miR-324-3p
- mmu-miR-340-5p
- mmu-miR-34b-5p
- mmu-miR-362-5p
- mmu-miR-425-5p
- mmu-miR-451a
- mmu-miR-541-5p
- mmu-miR-709
- mmu-miR-758-3p
- mmu-miR-7b-5p
- mmu-miR-9-5p
